Organism: Mus musculus
Source: Enrichr library MGI Mammalian Phenotype Level 4 2024
Set type: genes associated with a phenotype
Resource: http://www.informatics.jax.org/

Genes (13):
Bmper Dlx5 Tbx1 Pax9 Foxc1 Hoxa3 Pkd1 Dlx6 Eya1 Aldh1a2 Rara Rai1 Bmp7

Gene list: Abnormal Thyroid Cartilage Morphology MP:0002260
